Organism: Homo sapiens
Source: Harmonizome dataset GAD Gene-Disease Associations
Set type: disease
Association: gene-disease associations curated from genetic association studies
Measurement: genetic association by data aggregation from genome-wide association and other genetic association studies

Genes (9):
IL18, IL4, IFNG, CD14, IL12A, TNF, IL10, IL6, IL4R

Gene list: hodgkin disease; lymphoma; lymphoma, non-hodgkin
disease cluster belonging to disease group cancer (Genetic Association Database)
